Organism: Homo sapiens
Source: Harmonizome dataset GO Biological Process Annotations 2015
Set type: biological process

Genes (187):
NECTIN1, PCDHB12, PCDHB2, PTPRT, AJUBA, AMIGO3, CLDN18, PCDHGC4, PCDH19, PCDH11X, PCDHA7, PCDH1, DSG2, CADM1, PCDHB14, CDH23, FAT2, CDH26, PCDHA8, CLDN1, CDH19, CDH22, CDH8, CD209, PCDHGB3,
NECTIN3, PCDHGC3, SELE, DCHS1, PCDH15, PCDHGB5, PCDHB11, CLDN20, ITGAL, PTPRD, IGSF9B, CLDN10, CLDN3, CDH15, CLDN16, CLDN19, CDHR1, CLDN9, ATP2C1, PTPRM, PCDH17, CLDN7, PCDHGC5, PCDHA13, PCDHA11,
CLDN4, AMIGO1, FGFRL1, CDH6, CDH7, CDH9, PCDHGA12, UMOD, CDH13, CDHR2, CDH10, PCDH11Y, CDH20, MPZL2, PCDH20, CLSTN3, IL1RAPL1, ADGRL1, PCDHA2, PCDHGA10, PCDHB5, ITGA5, NLGN1, PCDHB8, PCDHGA3,
CLDN12, ICAM1, CDH1, CDH18, PCDHGA5, JAML, PCDHAC1, PCDHB16, FREM2, CXADR, CDH4, PCDHGA11, CLDN17, CDHR5, PKD1, GRID2, PCDHGB2, CDH11, PIK3CB, PCDHGA1, PCDHB1, PCDHB6, CD84, CEACAM1, PCDH12,
FAT1, FAT4, PCDHGA9, CDH24, PCDHA4, CLDN11, ITGB1, PCDHGA2, CLDN5, PCDHGB1, CBLN1, PCDHGA8, AMIGO2, CELSR3, PCDHGA4, PCDHA3, DSG4, RET, CDHR4, PCDHA1, CDH5, PCDHA6, PCDH10, CLDN23, PCDHB4,
PCDHA9, CLSTN2, CADM3, PCDHB10, TRO, FAT3, DSC2, SELP, CLDN6, CDH3, DCHS2, CELSR2, PCDH7, DAB1, CLDN22, PCDHB7, CELSR1, NECTIN2, CLSTN1, CLDN14, CDH16, CLDN8, PCDHGA7, TENM3, L1CAM,
PCDH18, REG3A, CDHR3, DSCAML1, CDH17, ESAM, PCDHB9, IGSF9, PCDHA10, ARVCF, PCDHA12, NPTN, PCDHB13, ROBO1, PCDHB15, VCAM1, PCDHGB6, ROBO2, SCARF2, DSC3, DSG3, PCDHGA6, PCDHB3, PCDH9, PCDHGB4,
CD164, CDH12, CLDN2, PCDHA5, PCDHGB7, PCDHAC2, CLDN15, PCDH8, CDH2, DSC1, DSG1, ITGA4

Gene list: cell-cell adhesion via plasma-membrane adhesion molecules
The attachment of one cell to another cell via adhesion molecules that are at least partially embedded in the cell membrane. (Gene Ontology, GO_0098742)
Link: http://amigo.geneontology.org/amigo/term/GO:0098742
